Organism: Homo sapiens
Source: Human Protein Atlas

Genes (409):
- NHSL1: (cell type enhanced, 531.3 nCPM)
- TACSTD2 (tumor associated calcium signal transducer 2): (cell type enhanced, 2163.4 nCPM)
- NDRG1: (cell type enhanced, 857.9 nCPM)
- FAM25G: (cell type enhanced, 2.5 nCPM)
- CLDN1 (claudin 1): (cell type enhanced, 879.7 nCPM)
- BDKRB1: (cell type enhanced, 17.8 nCPM)
- SACK1C: (cell type enhanced, 66.9 nCPM)
- RRS1: (cell type enhanced, 9.1 nCPM)
- PSMD9: (cell type enhanced, 20.0 nCPM)
- LRRC8A: (cell type enhanced, 171.5 nCPM)
- LIPM: (cell type enhanced, 3.1 nCPM)
- CRB3: (cell type enhanced, 108.5 nCPM)
- BCL10: (cell type enhanced, 190.1 nCPM)
- RPS19: (cell type enhanced, 11649.1 nCPM)
- SERPINB7 (serpin family B member 7): (cell type enhanced, 23.3 nCPM)
- SERPINB2: (cell type enhanced, 75.0 nCPM)
- TGM7: (cell type enhanced, 7.1 nCPM)
- B2M: (cell type enhanced, 3628.6 nCPM)
- NFKBIA (NFKB inhibitor alpha): (cell type enhanced, 2317.9 nCPM)
- SDC1: (cell type enhanced, 424.4 nCPM)
- HCAR3: (cell type enhanced, 89.9 nCPM)
- RHOV: (cell type enhanced, 299.1 nCPM)
- ARHGEF35: (cell type enhanced, 5.6 nCPM)
- TUBB2A: (cell type enhanced, 422.4 nCPM)
- TSLP: (cell type enhanced, 17.0 nCPM)
- PLEK2: (cell type enhanced, 78.9 nCPM)
- KLK11: (cell type enhanced, 484.4 nCPM)
- LDAF1: (cell type enhanced, 23.7 nCPM)
- STX11: (cell type enhanced, 146.9 nCPM)
- NXT1 (nuclear transport factor 2 like export factor 1): (cell type enhanced, 152.8 nCPM)
- DSG1: (group enriched, 1054.4 nCPM)
- NRARP: (cell type enhanced, 381.2 nCPM)
- ZNF57: (cell type enhanced, 34.6 nCPM)
- DDX21: (cell type enhanced, 576.1 nCPM)
- CBR1: (cell type enhanced, 355.7 nCPM)
- C1orf74: (cell type enhanced, 3.7 nCPM)
- MYC: (cell type enhanced, 718.8 nCPM)
- ITPKC: (cell type enhanced, 676.5 nCPM)
- CDCA4: (cell type enhanced, 55.3 nCPM)
- KRT16: (cell type enhanced, 8134.1 nCPM)
- CTU1: (cell type enhanced, 34.8 nCPM)
- CYP4F12: (cell type enhanced, 51.4 nCPM)
- DSP: (cell type enhanced, 4671.6 nCPM)
- PITX2: (cell type enhanced, 48.3 nCPM)
- GJA1: (cell type enhanced, 297.7 nCPM)
- PMAIP1: (cell type enhanced, 577.1 nCPM)
- ALDH3A1: (cell type enhanced, 751.9 nCPM)
- LGALS7 (galectin 7): (group enriched, 685.3 nCPM)
- TMEM45A: (cell type enhanced, 282.6 nCPM)
- NIPAL1: (cell type enhanced, 107.4 nCPM)
- KRT36: (group enriched, 170.6 nCPM)
- ADH7: (cell type enhanced, 252.1 nCPM)
- ATP2B4: (cell type enhanced, 691.2 nCPM)
- BARD1: (cell type enhanced, 140.6 nCPM)
- CDCP1: (cell type enhanced, 267.2 nCPM)
- MAL2: (cell type enhanced, 823.9 nCPM)
- S100A11: (cell type enhanced, 5206.8 nCPM)
- RPL18A: (cell type enhanced, 7006.5 nCPM)
- FRMD6 (FERM domain containing 6): (cell type enhanced, 604.3 nCPM)
- DRAP1: (cell type enhanced, 791.1 nCPM)
- UBE2G1: (cell type enhanced, 406.0 nCPM)
- POF1B: (cell type enhanced, 135.2 nCPM)
- DBI: (cell type enhanced, 1642.2 nCPM)
- ANKRD35: (cell type enhanced, 44.9 nCPM)
- HRAS: (cell type enhanced, 77.5 nCPM)
- PLEKHN1 (pleckstrin homology domain containing N1): (cell type enhanced, 74.0 nCPM)
- CDKN2B: (cell type enhanced, 125.7 nCPM)
- TRPV3: (cell type enhanced, 19.6 nCPM)
- SFN: (group enriched, 10595.6 nCPM)
- SLC35F2: (cell type enhanced, 89.8 nCPM)
- GNAI1: (cell type enhanced, 295.5 nCPM)
- TNFRSF10A: (cell type enhanced, 63.0 nCPM)
- DENND2C: (cell type enhanced, 920.8 nCPM)
- ZNF750: (cell type enhanced, 187.8 nCPM)
- PANX1: (cell type enhanced, 77.1 nCPM)
- ELOVL4: (cell type enhanced, 80.3 nCPM)
- PGLYRP3: (group enriched, 60.1 nCPM)
- GPR15LG (G protein-coupled receptor 15 ligand): (cell type enhanced, 261.3 nCPM)
- POU3F1: (cell type enhanced, 33.8 nCPM)
- FZD10: (cell type enhanced, 11.4 nCPM)
- FABP5 (fatty acid binding protein 5): (cell type enhanced, 3004.1 nCPM)
- PLA2G4E: (cell type enhanced, 175.5 nCPM)
- GPNMB: (cell type enhanced, 266.5 nCPM)
- IL36R (interleukin 36 receptor): (cell type enhanced, 59.3 nCPM)
- ARL4D (ARF like GTPase 4D): (cell type enhanced, 192.4 nCPM)
- RPL41: (cell type enhanced, 4120.9 nCPM)
- EFNB2: (cell type enhanced, 202.3 nCPM)
- HBEGF: (cell type enhanced, 202.5 nCPM)
- TP63: (cell type enhanced, 528.3 nCPM)
- CBLC (Cbl proto-oncogene C): (cell type enhanced, 91.2 nCPM)
- PYDC1: (cell type enhanced, 4.8 nCPM)
- AIRIM: (cell type enhanced, 44.7 nCPM)
- ADORA2B: (cell type enhanced, 57.3 nCPM)
- DUSP7: (cell type enhanced, 96.7 nCPM)
- AKR1B10: (cell type enhanced, 496.9 nCPM)
- EPPK1: (cell type enhanced, 207.3 nCPM)
- KCNK6: (cell type enhanced, 153.8 nCPM)
- ACER1: (cell type enhanced, 14.5 nCPM)
- RAPGEFL1 (Rap guanine nucleotide exchange factor like 1): (cell type enhanced, 197.5 nCPM)
- ANKRD22: (cell type enhanced, 196.8 nCPM)
- KLK14: (cell type enhanced, 3.5 nCPM)
- PLP2: (cell type enhanced, 503.8 nCPM)
- SOWAHC: (cell type enhanced, 182.1 nCPM)
- CEBPA: (cell type enhanced, 129.4 nCPM)
- BNC1: (cell type enhanced, 71.1 nCPM)
- IGFL3: (cell type enhanced, 6.3 nCPM)
- WFDC5: (group enriched, 29.4 nCPM)
- OTOP3: (cell type enhanced, 18.1 nCPM)
- WNT4 (Wnt family member 4): (cell type enhanced, 37.8 nCPM)
- CASP14: (cell type enhanced, 64.8 nCPM)
- ZNF385A: (cell type enhanced, 96.9 nCPM)
- TMEM40: (cell type enhanced, 487.9 nCPM)
- PRRX2: (cell type enhanced, 21.2 nCPM)
- SDR16C5 (short chain dehydrogenase/reductase family 16C member 5): (cell type enhanced, 221.2 nCPM)
- SLC6A9: (cell type enhanced, 35.9 nCPM)
- SDR9C7 (short chain dehydrogenase/reductase family 9C member 7): (cell type enhanced, 20.4 nCPM)
- ZXDB: (cell type enhanced, 26.0 nCPM)
- ZFP36L1 (ZFP36 like 1 zinc finger CCCH-type): (cell type enhanced, 2237.5 nCPM)
- DNASE1L3: (cell type enhanced, 114.4 nCPM)
- CLIC3: (cell type enhanced, 544.9 nCPM)
- FBXO46: (cell type enhanced, 53.1 nCPM)
- MAPKBP1 (mitogen-activated protein kinase binding protein 1): (cell type enhanced, 222.2 nCPM)
- CALML5: (cell type enhanced, 332.6 nCPM)
- RAB10: (cell type enhanced, 1166.4 nCPM)
- PAK6: (cell type enhanced, 22.6 nCPM)
- CYP4F22: (cell type enhanced, 30.1 nCPM)
- TENT5B: (cell type enhanced, 192.8 nCPM)
- DEGS1: (cell type enhanced, 239.6 nCPM)
- KRT14: (group enriched, 11198.6 nCPM)
- ABTB3: (cell type enhanced, 225.2 nCPM)
- LGALS7B: (cell type enriched, 1307.0 nCPM)
- IGSF3: (cell type enhanced, 75.0 nCPM)
- TPPP3: (cell type enhanced, 298.0 nCPM)
- RGS14: (cell type enhanced, 100.0 nCPM)
- PLIN3: (cell type enhanced, 273.5 nCPM)
- PARD6G: (cell type enhanced, 114.7 nCPM)
- FOSL1 (FOS like 1, AP-1 transcription factor subunit): (cell type enhanced, 693.2 nCPM)
- JUP: (cell type enhanced, 998.3 nCPM)
- RARG: (cell type enhanced, 85.2 nCPM)
- KRTAP11-1: (cell type enriched, 5.1 nCPM)
- KLF5: (cell type enhanced, 1076.7 nCPM)
- SYTL1: (cell type enhanced, 134.8 nCPM)
- KRT31 (keratin 31): (cell type enhanced, 1.4 nCPM)
- PRRG4: (cell type enhanced, 214.1 nCPM)
- EPHB3: (cell type enhanced, 62.2 nCPM)
- TNS4: (cell type enhanced, 133.5 nCPM)
- PLEKHG5: (cell type enhanced, 43.0 nCPM)
- TINCR: (cell type enhanced, 120.6 nCPM)
- PHLDB3: (cell type enhanced, 114.3 nCPM)
- CLEC2A: (group enriched, 45.5 nCPM)
- CDH3 (cadherin 3): (cell type enhanced, 142.2 nCPM)
- MAST4: (cell type enhanced, 1245.4 nCPM)
- CYP27C1: (cell type enhanced, 13.6 nCPM)
- LY6K: (cell type enhanced, 54.8 nCPM)
- RND3: (cell type enhanced, 814.5 nCPM)
- CD44: (cell type enhanced, 1644.0 nCPM)
- CERS3 (ceramide synthase 3): (group enriched, 241.9 nCPM)
- PLA2G4F: (cell type enhanced, 25.8 nCPM)
- RGS12: (cell type enhanced, 337.9 nCPM)
- SPDYE18 (speedy/RINGO cell cycle regulator family member E18): (cell type enhanced, 39.3 nCPM)
- HAS3: (cell type enhanced, 109.0 nCPM)
- PKP3: (cell type enhanced, 289.6 nCPM)
- TMEM154: (cell type enhanced, 560.0 nCPM)
- IPPK (inositol-pentakisphosphate 2-kinase): (cell type enhanced, 139.1 nCPM)
- KRT1: (cell type enriched, 6388.9 nCPM)
- AHNAK: (cell type enhanced, 1000.4 nCPM)
- CA12: (cell type enhanced, 504.6 nCPM)
- EFNB1 (ephrin B1): (cell type enhanced, 88.5 nCPM)
- TXN: (cell type enhanced, 3556.9 nCPM)
- HEPHL1: (cell type enhanced, 79.0 nCPM)
- RPS15: (cell type enhanced, 8284.4 nCPM)
- IRX4: (cell type enhanced, 17.6 nCPM)
- SPRR2G: (cell type enriched, 121.1 nCPM)
- GPR157: (cell type enhanced, 76.4 nCPM)
- WNT16 (Wnt family member 16): (cell type enhanced, 8.2 nCPM)
- FLG2: (cell type enhanced, 1.4 nCPM)
- POLR1G: (cell type enhanced, 83.4 nCPM)
- S100A2 (S100 calcium binding protein A2): (cell type enhanced, 5197.5 nCPM)
- DAPL1: (cell type enhanced, 360.6 nCPM)
- CHMP1B: (cell type enhanced, 3.9 nCPM)
- LY6D: (group enriched, 4781.8 nCPM)
- PITX1: (cell type enhanced, 838.0 nCPM)
- TCHH: (cell type enhanced, 48.1 nCPM)
- ITPRIP: (cell type enhanced, 144.4 nCPM)
- PRR7 (proline rich 7, synaptic): (cell type enhanced, 46.0 nCPM)
- DSC1 (desmocollin 1): (group enriched, 145.3 nCPM)
- TP53AIP1: (cell type enhanced, 28.2 nCPM)
- SRD5A1: (cell type enhanced, 116.8 nCPM)
- TUBA1C: (cell type enhanced, 621.9 nCPM)
- NHLH2: (cell type enhanced, 3.9 nCPM)
- RPS18: (cell type enhanced, 21293.4 nCPM)
- SOX15: (cell type enhanced, 163.2 nCPM)
- RNF227: (cell type enhanced, 19.2 nCPM)
- STAP2: (cell type enhanced, 129.0 nCPM)
- NXPH4: (cell type enhanced, 8.9 nCPM)
- KLK8 (kallikrein related peptidase 8): (cell type enhanced, 103.7 nCPM)
- SLC10A6: (cell type enhanced, 116.7 nCPM)
- NMU: (group enriched, 233.8 nCPM)
- DMKN: (group enriched, 5448.0 nCPM)
- BICD2: (cell type enhanced, 181.0 nCPM)
- HMGCS1: (cell type enhanced, 484.9 nCPM)
- SERPINB8: (cell type enhanced, 56.7 nCPM)
- KRTDAP: (cell type enriched, 5941.3 nCPM)
- TUFT1: (cell type enhanced, 98.3 nCPM)
- PLA2G3: (cell type enhanced, 20.9 nCPM)
- KRT77: (cell type enriched, 17.3 nCPM)
- NUDT8: (cell type enhanced, 121.9 nCPM)
- IMPA2: (cell type enhanced, 243.9 nCPM)
- IL20RB (interleukin 20 receptor subunit beta): (cell type enhanced, 142.1 nCPM)
- GLTP: (cell type enhanced, 637.0 nCPM)
- HES2: (cell type enhanced, 51.4 nCPM)
- PERP: (cell type enhanced, 6970.5 nCPM)
- SEMA3F: (cell type enhanced, 56.2 nCPM)
- NOTCH3: (cell type enhanced, 127.3 nCPM)
- IGFL2: (cell type enhanced, 9.2 nCPM)
- KCNK7: (cell type enhanced, 108.0 nCPM)
- PLS3: (cell type enhanced, 344.1 nCPM)
- AADACL2: (group enriched, 3.0 nCPM)
- KLF11: (cell type enhanced, 73.5 nCPM)
- ZNF770: (cell type enhanced, 133.3 nCPM)
- ARHGEF4 (Rho guanine nucleotide exchange factor 4): (cell type enhanced, 236.8 nCPM)
- KPLCE (KPRP N-terminal and LCE C-terminal like protein): (cell type enriched, 27.7 nCPM)
- THBD (thrombomodulin): (cell type enhanced, 88.7 nCPM)
- THEM5: (group enriched, 80.6 nCPM)
- PFDN2 (prefoldin subunit 2): (cell type enhanced, 474.3 nCPM)
- EIF6: (cell type enhanced, 258.2 nCPM)
- EFNA3 (ephrin A3): (cell type enhanced, 84.7 nCPM)
- BCL11B: (cell type enhanced, 113.1 nCPM)
- TLX1: (cell type enhanced, 2.7 nCPM)
- KRT84: (cell type enriched, 8.3 nCPM)
- HR (HR lysine demethylase and nuclear receptor corepressor): (cell type enhanced, 29.3 nCPM)
- CYP2C18: (cell type enhanced, 5.7 nCPM)
- TGM1: (cell type enhanced, 18.5 nCPM)
- KRT3: (group enriched, 506.2 nCPM)
- SLC38A2: (cell type enhanced, 912.3 nCPM)
- NOD2: (cell type enhanced, 29.6 nCPM)
- HMGCR: (cell type enhanced, 176.0 nCPM)
- NSG1: (cell type enhanced, 158.5 nCPM)
- NUPR1: (cell type enhanced, 45.2 nCPM)
- EPGN: (cell type enhanced, 25.8 nCPM)
- DHRS1: (cell type enhanced, 16.9 nCPM)
- PNLIPRP3 (pancreatic lipase related protein 3): (cell type enhanced, 15.8 nCPM)
- RAET1G: (cell type enhanced, 21.7 nCPM)
- LAD1: (cell type enhanced, 92.6 nCPM)
- DSG4: (cell type enhanced, 5.4 nCPM)
- KLRF2: (cell type enhanced, 2.7 nCPM)
- KRT2: (cell type enriched, 200.7 nCPM)
- SERPINB13: (group enriched, 593.7 nCPM)
- UBALD1: (cell type enhanced, 94.7 nCPM)
- TUBA4A: (cell type enhanced, 466.0 nCPM)
- PTGR1: (cell type enhanced, 840.3 nCPM)
- PLA2G4D (phospholipase A2 group IVD): (cell type enhanced, 11.0 nCPM)
- VSNL1: (cell type enhanced, 134.3 nCPM)
- TFAP2C: (cell type enhanced, 116.8 nCPM)
- FOXE1: (cell type enhanced, 8.1 nCPM)
- TOMM5 (translocase of outer mitochondrial membrane 5): (cell type enhanced, 67.2 nCPM)
- CLTB: (cell type enhanced, 993.7 nCPM)
- B4GALNT3: (cell type enhanced, 493.8 nCPM)
- ARSI: (cell type enhanced, 11.9 nCPM)
- GJB5: (cell type enhanced, 101.9 nCPM)
- ANXA8: (cell type enhanced, 91.6 nCPM)
- ADRB2 (adrenoceptor beta 2): (cell type enhanced, 184.6 nCPM)
- TMEM134: (cell type enhanced, 230.2 nCPM)
- NECTIN4: (cell type enhanced, 233.0 nCPM)
- SNAI2: (cell type enhanced, 87.0 nCPM)
- BTG1: (cell type enhanced, 1627.4 nCPM)
- RRP9: (cell type enhanced, 44.5 nCPM)
- DSG3: (group enriched, 2019.9 nCPM)
- RXFP2: (cell type enhanced, 1.4 nCPM)
- SIM2: (cell type enhanced, 46.8 nCPM)
- NQO1: (cell type enhanced, 255.7 nCPM)
- COL17A1: (cell type enhanced, 154.2 nCPM)
- FGFBP1: (cell type enhanced, 1091.2 nCPM)
- SACK1B: (cell type enhanced, 352.3 nCPM)
- RPS10-NUDT3 (RPS10-NUDT3 readthrough): (cell type enhanced, 33.5 nCPM)
- ENSG00000251537: (cell type enhanced, 8.1 nCPM)
- FSCN1: (cell type enhanced, 134.0 nCPM)
- BARX2 (BARX homeobox 2): (cell type enhanced, 284.4 nCPM)
- GSTM1 (glutathione S-transferase mu 1): (cell type enhanced, 5.6 nCPM)
- KRT80: (cell type enhanced, 44.7 nCPM)
- RPS6KB2: (cell type enhanced, 153.9 nCPM)
- ARHGAP30: (cell type enhanced, 81.1 nCPM)
- TRIM29: (cell type enhanced, 911.8 nCPM)
- GFUS: (cell type enhanced, 64.3 nCPM)
- NKPD1: (cell type enhanced, 4.4 nCPM)
- GSDMC: (cell type enhanced, 7.0 nCPM)
- NIPAL4: (cell type enhanced, 47.8 nCPM)
- ADGRF4: (cell type enhanced, 52.1 nCPM)
- HOXC13: (cell type enhanced, 2.2 nCPM)
- AKR1C2: (cell type enhanced, 178.5 nCPM)
- RAET1E: (cell type enhanced, 21.9 nCPM)
- ZNF185: (cell type enhanced, 175.8 nCPM)
- RAB7B: (cell type enhanced, 32.5 nCPM)
- FGFR3: (cell type enhanced, 90.5 nCPM)
- KCNJ18: (cell type enhanced, 1.4 nCPM)
- OLFM2: (cell type enhanced, 122.0 nCPM)
- EPHA2: (cell type enhanced, 251.0 nCPM)
- BMAL2 (basic helix-loop-helix ARNT like 2): (cell type enhanced, 142.8 nCPM)
- SIK1: (cell type enhanced, 29.4 nCPM)
- KRT6C: (group enriched, 1605.7 nCPM)
- CBR3: (cell type enhanced, 227.1 nCPM)
- DAPP1: (cell type enhanced, 214.2 nCPM)
- CLIC1: (cell type enhanced, 201.4 nCPM)
- XG: (cell type enhanced, 97.5 nCPM)
- GPR87: (cell type enhanced, 98.3 nCPM)
- AHNAK2: (cell type enhanced, 254.3 nCPM)
- MT4: (group enriched, 18.3 nCPM)
- BPIFC: (group enriched, 10.4 nCPM)
- CDKN1A: (cell type enhanced, 559.3 nCPM)
- RPL7: (cell type enhanced, 5146.8 nCPM)
- NEFL: (cell type enhanced, 23.0 nCPM)
- VSIG10L2: (cell type enhanced, 21.1 nCPM)
- RDH12: (cell type enhanced, 57.8 nCPM)
- PKP1: (group enriched, 807.3 nCPM)
- DSC3: (cell type enhanced, 1019.9 nCPM)
- CKMT1A: (cell type enhanced, 42.9 nCPM)
- EGLN3: (cell type enhanced, 191.5 nCPM)
- NOP16: (cell type enhanced, 164.4 nCPM)
- AKR1B15 (aldo-keto reductase family 1 member B15): (cell type enhanced, 6.3 nCPM)
- SERPINB12 (serpin family B member 12): (cell type enhanced, 5.2 nCPM)
- CCL27: (group enriched, 2.9 nCPM)
- F2RL1: (cell type enhanced, 121.8 nCPM)
- PPP1R13L: (cell type enhanced, 164.5 nCPM)
- PPP1R14C: (cell type enhanced, 350.1 nCPM)
- FAT2: (cell type enhanced, 110.2 nCPM)
- LRRC8E: (cell type enhanced, 18.7 nCPM)
- TIAM1: (cell type enhanced, 874.0 nCPM)
- KLC3: (cell type enhanced, 174.3 nCPM)
- PGD (phosphogluconate dehydrogenase): (cell type enhanced, 328.8 nCPM)
- GSTP1: (cell type enhanced, 4210.2 nCPM)
- KRT76: (cell type enriched, 445.5 nCPM)
- PGAM1: (cell type enhanced, 127.4 nCPM)
- CWH43: (cell type enhanced, 62.7 nCPM)
- MPZL2: (cell type enhanced, 532.0 nCPM)
- SERPINB5: (cell type enhanced, 1153.2 nCPM)
- SACK1G: (cell type enhanced, 93.3 nCPM)
- BMP2: (cell type enhanced, 73.2 nCPM)
- MIB2: (cell type enhanced, 108.1 nCPM)
- GAN: (cell type enhanced, 294.8 nCPM)
- ADGRG6: (cell type enhanced, 143.3 nCPM)
- LYPD3: (cell type enhanced, 2733.3 nCPM)
- CYP24A1: (cell type enhanced, 17.5 nCPM)
- C6orf141: (cell type enhanced, 36.3 nCPM)
- RNF144B: (cell type enhanced, 1427.4 nCPM)
- ENSG00000259132: (cell type enhanced, 15.2 nCPM)
- TNFRSF18: (cell type enhanced, 84.6 nCPM)
- ZBED2: (cell type enhanced, 24.0 nCPM)
- SERPINA12: (cell type enriched, 17.4 nCPM)
- BBOX1 (gamma-butyrobetaine hydroxylase 1): (cell type enhanced, 61.8 nCPM)
- TSPO: (cell type enhanced, 1288.6 nCPM)
- LY6G6C: (group enriched, 2.9 nCPM)
- RPS2: (cell type enhanced, 10680.1 nCPM)
- MAP7D1: (cell type enhanced, 172.8 nCPM)
- GJB3 (gap junction protein beta 3): (group enriched, 147.5 nCPM)
- CCND1: (cell type enhanced, 314.7 nCPM)
- IGFL1: (cell type enhanced, 187.7 nCPM)
- TLCD3A: (cell type enhanced, 63.1 nCPM)
- LORICRIN: (cell type enhanced, 2.3 nCPM)
- CARD14: (cell type enhanced, 27.9 nCPM)
- GRHL1: (cell type enhanced, 326.8 nCPM)
- CRYBG2: (cell type enhanced, 97.3 nCPM)
- CLCA2: (cell type enhanced, 216.0 nCPM)
- F12: (cell type enhanced, 64.8 nCPM)
- AKR1C1: (cell type enhanced, 184.6 nCPM)
- TIMM8A: (cell type enhanced, 62.6 nCPM)
- LGALSL: (cell type enhanced, 170.5 nCPM)
- LHFPL5: (cell type enhanced, 55.3 nCPM)
- SACK1F: (cell type enhanced, 58.5 nCPM)
- AQP3: (cell type enhanced, 2386.4 nCPM)
- KRT5: (group enriched, 3358.8 nCPM)
- KRT17: (cell type enhanced, 2631.4 nCPM)
- CXCL14: (cell type enhanced, 1051.7 nCPM)
- SDR42E1 (short chain dehydrogenase/reductase family 42E, member 1): (cell type enhanced, 14.9 nCPM)
- HIGD2A: (cell type enhanced, 33.0 nCPM)
- GIPC1: (cell type enhanced, 305.7 nCPM)
- KRT10 (keratin 10): (cell type enriched, 7879.0 nCPM)
- FOXN1 (forkhead box N1): (cell type enhanced, 36.1 nCPM)
- INO80C: (cell type enhanced, 14.2 nCPM)
- IFFO2: (cell type enhanced, 215.1 nCPM)
- ABCA12 (ATP binding cassette subfamily A member 12): (cell type enhanced, 208.9 nCPM)
- TMPRSS13: (cell type enhanced, 18.3 nCPM)
- CDHR1: (cell type enhanced, 59.7 nCPM)
- EEF1AKMT4: (cell type enhanced, 5.0 nCPM)
- SQLE: (cell type enhanced, 216.4 nCPM)
- DSC2: (cell type enhanced, 1490.2 nCPM)
- BBC3: (cell type enhanced, 91.6 nCPM)
- SLC39A2: (cell type enhanced, 17.4 nCPM)
- PGLYRP4: (cell type enhanced, 18.2 nCPM)
- HOXC11 (homeobox C11): (cell type enhanced, 1.3 nCPM)
- GRHL3: (cell type enhanced, 215.5 nCPM)
- RPLP1: (cell type enhanced, 20461.5 nCPM)
- LIPK: (group enriched, 20.2 nCPM)
- RCOR1: (cell type enhanced, 525.7 nCPM)
- ENSG00000257411: (cell type enhanced, 5.5 nCPM)
- TRIM7: (cell type enhanced, 71.7 nCPM)
- NBPF14: (cell type enhanced, 65.8 nCPM)
- ENSG00000289700: (cell type enhanced, 39.2 nCPM)
- ANXA2 (annexin A2): (cell type enhanced, 2907.1 nCPM)
- EPHB6: (cell type enhanced, 82.4 nCPM)
- HLA-DQB2: (group enriched, 4.8 nCPM)
- KRT75: (cell type enhanced, 3.1 nCPM)
- SLC5A10: (cell type enhanced, 40.4 nCPM)
- KRT6A: (group enriched, 10474.8 nCPM)
- DUOXA1: (cell type enhanced, 99.9 nCPM)
- GBP6: (group enriched, 976.9 nCPM)
- USH1G: (cell type enhanced, 4.8 nCPM)
- KLF4: (cell type enhanced, 583.4 nCPM)
- MINK1: (cell type enhanced, 188.3 nCPM)
- NECTIN1: (cell type enhanced, 208.1 nCPM)

Gene class: Elevated expression in Suprabasal keratinocytes (cell type)
